Organism: Homo sapiens
Source: Enrichr library DisGeNET
Set type: genes associated with a disease
Resource: https://www.disgenet.org

Genes (442):
MIR144, BCL10, IGF2R, NAT2, VEGFA, REL, BRAF, PTPRG, MDM2, CDKN1C, PPP2R5A, BHMT, SYT1, PRDM9, MIR499A, ANPEP, NOTCH1, PSMB6, CD99, LEP, AURKB, CEACAM7, CTCF, TIMP1, IGF2,
MPO, GOT1, TGFBR2, MTX1, CYP2E1, PPP2R2A, ABCG2, SYK, RAD50, TCF3, CD38, PRF1, LMO1, CYP3A5, GSTO2, DDC, LEPR, HDAC4, HLA-C, OGG1, TCHP, MTRR, IRF4, GATA4, SLC29A1,
PML, NQO1, MIR2909, COL11A2, CDKN1B, CDKN1A, AVEN, TMPRSS6, MTHFD1, XIAP, SLCO6A1, HDAC7, BNC1, ROPN1L, HLA-DRB1, NME1, SERPINC1, TRDJ1, PTX3, TRGC1, ASIP, SMARCA1, TARP, IGL, CEACAM6,
CORO1A, HOXA9, ASNS, ASPG, MGMT, IFNA13, COL1A1, ABL1, EFS, IL6, ITPA, CDK2AP2, HOXA@, MMP14, HSP90B2P, HDAC9, IKZF3, TES, HLA-DPB1, TXNRD1, PAG1, HDAC8, CDKN2A, BIRC6, AURKA,
CYP1A2, DCK, VDR, NFKB2, HDAC1, IGH, SLC11A2, TAL1, CEACAM5, PCDH17, CNTNAP1, MCL1, DIABLO, CDX2, CCND2, KMT2A, TNF, MPG, FBLN2, OPN1SW, CD19, RNU1-1, E2F4, NR3C1, GSTK1,
FEN1, MIR210, CDK6, HTC2, CTCFL, HSPA1L, FPGS, BCL2L1, CYP1A1, ABCC4, CIB1, ATM, KIR3DL2, ABCC3, EVPL, DGUOK, MME, MSH3, PTPN6, YY1, CRLF2, GRIA1, PTEN, CTNNBL1, SIAE,
MEIS1, TAL2, GGH, SF3B6, ABCC2, THRB, GEM, TPMT, QRSL1, FANCB, MIR182, OPRM1, ARID5B, IFNA1, MAP2K7, SOAT1, CYP3A4, LMNA, WDHD1, EP300, MECOM, ITGAX, MIR18A, NLRP2, CYP2C8,
PRDM14, PTPN11, NT5C2, CBFB, MIR196B, H2BC12L, ATG5, ATN1, KIR2DL1, CYP2D6, RPP14, CD22, MIR17, XRCC4, WNK1, TERC, SPAG9, SCT, IL15, MIR143, HSP90AA1, GSTP1, DNMT3A, TRG, PBX1,
PPP2R3A, RAG1, IKZF2, NOL4L, GSTO1, CEBPA, GSTM3, LAMTOR2, TBC1D9, CXCL8, GORASP1, EPHX1, CCND1, LTBR, RAD51, ASPA, PRM3, BMF, CASP9, MIR146A, PPIF, MRPL28, EBF1, MTHFR, BAX,
ATF7IP, WBP1L, ALL1, TOPORS, SLC19A1, PRPS1, HFE, NBN, KMT5A, ERCC1, DAPK1, GPR19, HLA-DMB, EBI3, BCR, CASP8, TGFBR1, GJB2, CEBPE, HSPA1B, WWC1, MIRLET7E, FAT1, KLF4, PAX5,
CCL18, PTGS2, XRCC5, FAS, MAN2A1, GSTT1, STRN, MMP2, ICAM1, MSH6, FUT4, MIR100, ITGB2, CBS, IGF1, SHMT1, GPT, S100A4, TYMS, PTH, CDKN2B-AS1, H2BC12, POTEF, AFF3, CD40LG,
ESR1, RUNX1, HPGDS, NSD2, MSX1, VPREB1, CASD1, GATA3, IKZF1, CDK2, TMPRSS11D, ALL2, JAK3, PLAU, HSD11B2, NXT1, SLC3A2, TFRC, TRD, H2BC19P, MGA, SRSF2, MIR502, SLCO1B1, OPRK1,
HLA-DRA, FOXO3, NOS3, CDK1, CD44, GSTM1, CASP3, HPRT1, SMYD2, FLT3, CD33, P2RY8, CREBBP, ETV6, ATF5, HSD17B6, NUDT15, MIR708, HDAC2, APAF1, MTTP, MLH1, BLK, PPIG, PLK1,
TERT, IL18R1, IDH1, SMARCB1, RALGAPB, FBXW7, SEPTIN4, CEP72, ERG, TP53, HSPA1A, HRX, GFI1, JAK2, H2AZ1, KIR3DL1, HIF1A, RB1, DHFR, ARNT, BCL11B, AUTS2, TRA, CYP1B1, RFC1,
CSF3, TRDD3, MBL2, CDK4, PARP1, MMP9, GATA1, IL10, SLC1A3, ASPM, PSG2, PROM1, SRSF1, DLL1, TRDC, FAM20C, EZH2, DSG3, A1CF, HLA-DOA, S100A9, ACTB, C3, BPIFA4P, EPOR,
PTPRC, MBD5, H2BW2, BCL2, NRAS, DPYD, FOXE3, SAI1, XRCC3, DUX4, NEU3, GDE1, TLX1, HOXD4, BCL2L13, CASP8AP2, BTG1, RARA, FASLG, GNB1, CDKN2B, HCK, PRMT1, TNFSF10, TOP2A,
MTR, HLA-DRB4, MTAP, MRE11, TLR6, MTOR, STAT6, HLF, BCL3, MIR99A, PFKFB2, ASRGL1, MAP4, JAK1, XRCC1, GCFC2, TRBV20OR9-2, RBM45, LOC102724334, RELA, MYC, CD34, NUP214, A2ML1, BCL2L11,
ROR1, TLX3, SUB1, MNX1, GDNF, IFNG, CD6, RNF217, BLNK, WT1, CEACAM3, NR0B2, LIG3, SLX4IP, ABCB1, MIR125B2, FHIT

Set: Childhood Acute Lymphoblastic Leukemia
